Organism: Homo sapiens
Source: Harmonizome dataset GO Cellular Component Annotations 2015
Set type: cellular component

Genes (181):
MEF2A, SUV39H2, JUNB, MIXL1, USP3, RBMX, FOXH1, TAL1, GABPA, RCC1, TIMELESS, ZNF385A, UHRF2, RUNX2, MBD2, PCGF2, HIRA, CBX8, KMT5C, GATA4, LDB1, SMAD2, SIRT1, ATRX, CITED2,
EME1, ASF1A, SETDB1, POLR3GL, SLX4, PHOX2B, MPHOSPH8, ACTB, H1-7, CNOT12, NFATC1, RXRA, CHAF1A, RUNX3, NR1H3, DBF4B, RUVBL2, NASP, SETD3, CHD4, DFFB, ACTL6A, SMARCD3, CBX7, PAX6,
EHMT2, SCRT2, H2AZ1, HNRNPC, DNMT3B, CCAR2, TRIM28, CREB1, RFX3, SIRT2, SUZ12, SMARCC1, ENC1, UBE2B, TCF7L2, RING1, HNRNPK, H2AX, POLR3D, CREBBP, ZFP57, SPI1, KLHDC3, KLF1, SMARCE1,
ASF1B, POLR3G, SMARCA2, H3-5, NPM2, NCOA1, NCOR1, APTX, HDAC1, HAT1, PLCB1, CECR2, H1-4, MSH6, POGZ, CBX3, MYOD1, CTNNB1, H1-1, FOXD3, FER, JUND, RNF2, RARA, TIPIN,
GATA3, NR1H4, SOX18, H1-3, SNAI2, TRNP1, RARG, DLX5, HDAC2, CDCA5, NCAPD3, MBD3, THRB, PUS1, KDM1A, POU4F1, TRIM24, MUC1, TP63, EZH2, DDX11, SMARCA4, ASXL1, IRF1, STAT6,
SMAD4, SMARCD2, TCF12, SATB1, KLF4, KDM4C, JUN, PRDX1, MTA2, STAT1, ALKBH1, CALCOCO1, UHRF1, EED, HAND2, NR1D1, TBXT, CBX1, DFFA, CHAF1B, IPO4, H1-2, ARID1A, CBX5, TTC21B,
SRF, PHOX2A, SIRT6, ASXL2, MACROH2A1, GATAD2B, BRD4, SMARCB1, MACROH2A2, KDM2A, UBE2A, NSMF, TP53, RBBP4, TCF3, TBP, SMARCC2, NACC2, DPF2, UBE2U, H1-5, AR, SMAD3, DNMT3A, WBP2,
TCP1, PHC1, ESCO2, H1-0, FOXC1, CEBPB

Set: nuclear chromatin
The ordered and organized complex of DNA, protein, and sometimes RNA, that forms the chromosome in the nucleus. (Gene Ontology, GO_0000790)
Link: http://amigo.geneontology.org/amigo/term/GO:0000790
